# TTC442

Organism: Homo sapiens
Source: Harmonizome dataset DepMap CRISPR Gene Dependency
Set type: cell line
Association: gene-cell line associations by sensitivity of cell line to gene knockdown
Measurement: relative cell proliferation

Embryonal Rhabdomyosarcoma cell line (Cancer Dependency Map)

Genes (260):
KRABD1 SIRAL2 ICAM2 ZNF208 OPA3 HS3ST6 MEX3C ANKRD62 SEC23A NR1D1 MTERF1 CCHCR1 SMOX SAR1A ZNF124 INPP5K GAS2L1 ATP5MJ GHDC TEX29 UNC80 CEP41 JCAD ECHS1 C2CD4B
PCDH20 SYNGR3 MTNR1B KCNG1 IRGC CXCR1 HORMAD2 DOCK7 PCDHA3 RPA4 CFB ZNF263 REG1B FBXW9 RPL10L ZNF333 ZNF205 EVA1C SCRT1 PCDHB12 TSLIG2 P2RX2 GIT2 SLC25A35 OR13D1
RTN4RL1 SLC30A3 PFN3 SPICE1 WDR86 GLUD1 MSX1 NUDT6 ADORA2B NWD1 MATR3 MYL9 KRTAP10-8 RAC3 SLC35G3 OR5V1 MIIP SYT14 PDK2 BRDT TRPV4 ZNF20 TMEM64 OLFM4 MYO15A
EPSTI1 GOLT1B PLEKHM2 PET100 CLN6 SMR3A GLB1L2 MLN FCRL6 OR10AD1 DUSP9 ITGB1 RNFT2 NR0B1 ANKLE1 PRSS3 COQ6 TBC1D28 COX4I2 ENSA YIF1B TMEM139 C2orf78 PCDH10 GJD4
PANX3 HCCS LMNB1 TAF4 DPH6 SLC4A4 TRIM7 LCN10 STARD6 TMEM184A THOP1 POU2AF3 WNT1 ATPAF2 PRR30 PER2 SETD5 CAPN10 RMND1 OTOS OXSM CYSRT1 WRAP73 ANKRD11 GNLY
ZFR2 ITGA5 KRABD5 PDGFB LCE2D SYT5 ASGR1 GNAL SPMIP5 LCE1D RALBP1 NHLRC4 CBX6 ZFP37 GPR62 MPRIP THBS2 SLC26A11 ESRRG HCN2 PAGE1 UBL7 UFSP2 OR8D1 IFI27L1
SRD5A3 ATP1A2 MEIOC PARP16 EPS8L1 C16orf90 ZNF75A GOLGA6D ENAH IGF2BP1 SERPIND1 ZNF490 ZNF43 GRN TM4SF5 PSRC1 GRM6 RSBN1L MOGAT2 MIEF1 TMEM250 NMUR1 G6PD SLC35B4 FOXO3
CANT1 DIAPH3 ZNF419 CEP152 GFM2 FUT3 YJEFN3 SPNS3 LRRC20 NSRP1 TRUB2 AKAP8L FTCD DHRS13 MALT1 ARPC2 ACAD9 CCSAP ZBTB34 FAM117A KRTAP9-9 MGAT5B SYNJ2 SEC31B SOX11
FAM171A2 NUDT17 SOCS3 MRPL1 OTP MRPS30 EPOR PNPLA4 CEP135 KRT24 PRAMEF1 MYD88 UNC45A PITRM1 PDE6G ZNF468 IMPDH1 KRTAP15-1 ZG16B AHDC1 ODR4 CCL23 ZC3HC1 TRMT61A ZSWIM7
AP5Z1 MRPL52 STAT4 VIP ZBTB49 CASP1 TNFRSF12A GSTA1 SNRPA B3GNT9 MIMS1 ZNF415 TBL1XR1 LRRC37A2 TSLIG3B MEF2B C19orf25 OR7A5 POTEF ZNF444 CYP4F11 PDE4A RIPOR3 SULT1A1 LCE4A
STRBP POTEH H2BC1 GADD45GIP1 OR1F1 PTPN14 SLC12A1 BICDL2 MYOD1 FUZ

Link: https://depmap.org/portal/cell_line/ACH-001750
